Compound: 4-aminobutyric acid
Species: Homo sapiens
Database: DSigDB
Evidence: Therapeutic Target Database

Inhibitor (7):
- GABRA2 (gamma-aminobutyric acid type A receptor subunit alpha2)
- GABRA1 (gamma-aminobutyric acid type A receptor subunit alpha1)
- GABRA3 (gamma-aminobutyric acid type A receptor subunit alpha3)
- SLC6A1 (solute carrier family 6 member 1)
- GABRA5 (gamma-aminobutyric acid type A receptor subunit alpha5)
- GABRG2 (gamma-aminobutyric acid type A receptor subunit gamma2)
- GABRB2 (gamma-aminobutyric acid type A receptor subunit beta2)

Drug s (1):
ITGA4
